GO term: NSL complex
Organism: Danio rerio
Source: Gene Ontology annotations
Aspect: cellular component
Evidence codes: IBA biological aspect of ancestor; IEA electronic annotation; ISS sequence or structural similarity
A histone acetyltransferase complex that catalyzes the acetylation of a histone H4 lysine residues at several positions. In human, it contains the catalytic subunit MOF, NSL1/KIAA1267, NSL2/KANSL2, NSL3/KANSL3, MCRS1, PHF20, OGT1, WDR5 and HCF1.
Identifier: GO:0044545
Synonyms: non-specific lethal complex
Parent terms: is a H4 histone acetyltransferase complex

Genes annotated directly (2):
- kansl3 (KAT8 regulatory NSL complex subunit 3): part of, ISS; IBA; IEA
- kat8 (lysine acetyltransferase 8): part of, IEA

Genes annotated directly: part of, IBA (4):
kansl1a, kansl1b, phf20a, phf20b
